# adenine biosynthetic process

Organism: Saccharomyces cerevisiae S288C
Source: Gene Ontology annotations
Aspect: biological process
Evidence codes: IBA biological aspect of ancestor; IMP mutant phenotype

The chemical reactions and pathways resulting in the formation of adenine, 6-aminopurine, one of the five main bases found in nucleic acids and a component of numerous important derivatives of its corresponding ribonucleoside, adenosine.

Genes annotated directly (2):
- ADE57 (bifunctional aminoimidazole ribotide synthase/glycinamide ribotide synthase): involved in, IBA
- ADE8 (phosphoribosylglycinamide formyltransferase): involved in, IMP PMID:17247984

Further genes annotated to more specific terms (2):
APT1 APT2

Identifier: GO:0046084
Synonyms: adenine anabolism; adenine biosynthesis; adenine formation; adenine synthesis
Parent terms: is a purine nucleobase biosynthetic process; is a adenine metabolic process
Child terms with annotated genes: adenine salvage (2)
